Organism: Homo sapiens
Source: Enrichr library Disease Signatures from GEO up 2014
Set type: genes differentially expressed in disease samples or models against controls
Resource: http://www.ncbi.nlm.nih.gov/geo/

Genes (300):
KAT14, IAPP, HS6ST1, PRELP, SPINT3, UGT2B4, GPR83, LOC285423, RNF185, PARD6G, SLC6A8, LOC100506558, PNPLA1, PRKAG2-AS1, UBE2DNL, EEPD1, ADARB1, KLF14, CACNA1E, PCDHA9, ZNF71, LOC100505534, GJD2, AP1AR, IGF2BP1,
CAVIN1, COPG2, NPBWR2, RBMY3AP, CSNK1E, HHLA1, EHMT2, ENOX2, VSIG1, B3GALT1, HCN1, MAGI1-IT1, SCN2A, NBEAP1, ELAVL4, ZNF41, UBE2I, BFSP2, DOCK3, ERVH48-1, UNC45B, AAK1, RNASE3, LOC100506379, ENTR1,
MYO1G, PDC, EGFL8, LOC285847, KLHL11, PRDM13, ART1, PTGIS, FRMPD4, PWRN1, ISM1, ZDHHC22, MTSS1, ACTL9, IBSP, GNAT1, NAP1L4, HAO1, SLITRK4, ZNF653, TUBA8, LOC100132078, LOC100505835, BAK1, ABTB1,
C17orf78, FLJ12120, NLN, ESX1, FGF4, LOC100129455, SLC6A20, ELAVL3, C1orf220, PCNAP3, SCLY, BEND6, POLH, C20orf202, HOXD3, LOC642426, TINAG, CRYGA, RASGRP4, CARS1, UBE2C, TP63, TMEM225, ERVMER34-1, LINC00460,
NF2, MT-CO2, DIO2, GINS4, TNKS, CD300C, LOC100506271, ADCY1, MAB21L3, CECR2, RIMKLA, GOLGA6A, GSG1, PRY, RAB6A, TBX15, SLC17A4, LOC339975, MCHR2, SYCE3, FOXO1, IL17RB, TCAF2, LINC00307, GUCA1C,
TMED4, ZNF438, RAB33A, EFR3B, SLC5A12, MAPK14, LRRC28, NEO1, FSTL4, ANGPTL3, LINC00470, HSPB9, OLFM2, RFX4, LOC221122, CDC14C, UTS2R, ZMYND11, CA6, NUP133, SP7, GDF11, HS6ST3, MAPT-AS1, RUNX2,
DAZL, WFDC8, TTLL1, PPARA, KRT9, CCNB2, CALD1, KDM4B, CELA1, TSSK3, RALYL, HTR3B, NLRP3, C1QTNF7, LINC00608, GPR12, POMGNT1, GPRC5D, TTTY7, MMP2, FOSL1, LOC441204, STC1, PRDM15, BRIP1,
EVC2, PDCD1LG2, RAPGEF3, NETO1, VGF, MOCS3, ZNF710, DKFZp434L192, GJA10, YOD1, CD1B, AMPD1, SNTG2, GABRG3, PGA5, TSPEAR, NFE4, WFDC13, LOC285389, SORCS3, GNA11, DNMT3L, EPHA5, TMEM43, RUNDC3B,
LHFPL3, IFNA8, MGC2889, LOC100508631, PFKFB1, MMP26, PCDHB17P, PGC, CRYBG2, LOC100128176, ACR, CACTIN, LINC00343, HTR4, NEU3, ZSCAN30, PDXDC2P, ZNF397, KNCN, NFYC, STH, EPYC, KIAA1661, HIRIP3, CHRNA5,
MT-ND6, CNOT7, MOCS1, PCSK6, HPD, TMEFF2, LOC283682, PCNX4, DDX49, HID1, CHAF1A, PLCXD3, CCN6, SLC35G3, SMARCE1, CNBD1, CASR, PSG7, PMCHL2, NCKIPSD, KYAT1, GJB3, LINC00615, LOC284788, HRCT1,
MEI1, NUP188, KRTAP2-2, DACT1, PDE5A, CLDN10-AS1, KCNC1, RABEPK, TSPY1, NDE1, CDHR1, PCDHA2, SPAM1, SSX5, LOC100126784, SCN3B, SENP5, TAF8, LIMD1, HIF1AN, MFN2, FBXL19-AS1, SUSD5, CLEC10A, PPP3R2,
SNTB2, THEM5, IL31RA, DYNLT2, GPR22, RUBCN, LOC100130476, TMC7, BRPF3, ARRDC3-AS1, C2CD4C, ADRA1A, TP73, FGF12, LOC283112, DIPK1C, PADI2, DIS3L2, PWRN2, RAB42, HECTD2, PKHD1, ZNF366, ANP32D, CSKMT

Set: Asthma GSE4302
Study: GSE4302
